Organism: Arabidopsis thaliana
Source: Gene Ontology annotations
Aspect: molecular function
Evidence codes: IEA electronic annotation

Genes annotated directly (1):
- HY2 (phytochromobilin:ferredoxin oxidoreductase, chloroplast / phytochromobilin synthase (HY2)): enables, IEA

Further genes annotated to more specific terms (1):
ACD2

GO term: oxidoreductase activity, acting on the CH-CH group of donors, iron-sulfur protein as acceptor
Catalysis of an oxidation-reduction (redox) reaction in which a CH-CH group acts as a hydrogen or electron donor and reduces an iron-sulfur protein.
Identifier: GO:0016636
Synonyms: oxidoreductase activity, acting on the CH-CH group of donors, iron-sulphur protein as acceptor
Parent terms: is a oxidoreductase activity, acting on the CH-CH group of donors
Child terms with annotated genes: phytochromobilin:ferredoxin oxidoreductase activity (1); red chlorophyll catabolite reductase activity (1)
